# ligand-gated monoatomic anion channel activity

Organism: Drosophila melanogaster
Source: Gene Ontology annotations
Aspect: molecular function
Evidence codes: IEA electronic annotation

Enables the transmembrane transfer of an inorganic anion by a channel that opens when a specific ligand has been bound by the channel complex or one of its constituent parts.

Genes annotated directly: enables, IEA (11):
alka, CG6927, CG8916, Grd, HisCl1, Lcch3, ort, pHCl-1, pHCl-2, Rdl, SecCl

Further genes annotated to more specific terms (8):
subdued, tty, Best1, CG10353, CG3638, wwk, GluClalpha, CG6938

Identifier: GO:0099095
Parent terms: is a monoatomic anion channel activity; is a ligand-gated monoatomic ion channel activity
Child terms with annotated genes: intracellularly calcium-gated chloride channel activity (7); extracellularly glutamate-gated chloride channel activity (1); GABA-gated chloride ion channel activity (3); glycine-gated chloride ion channel activity (3); pH-gated chloride channel activity (5)
